# Neuronal ceroid lipofuscinoses

Organism: Homo sapiens
Source: Enrichr library Rare Diseases AutoRIF ARCHS4 Predictions
Set type: genes associated with a disease
Resource: https://amp.pharm.mssm.edu/geneshot/

Genes (200):
PI4K2A AMPD3 PPARD GNAI2 CCR1 ZDHHC5 RAPGEF1 RAB7B TICAM1 DPP7 ANAPC2 NPL TNIP1 PSAP ISY1-RAB43 KIAA0930 PACSIN2 SRXN1 LRP10 TBC1D9B SLC66A2 AGPAT3 FAM20C NINJ1 DNM2
SLC15A3 SLCO2B1 ARHGEF10L FURIN TMBIM1 UPF1 LAMP1 TREM2 VSIG4 NPC2 MINK1 CAPZB FPR3 WDR81 GRN CD68 SRC CTSA NAPA MMP9 RXRA GNS CTSZ SBNO2 FUCA1
TTYH3 ATP6AP1 NR1H3 GRINA TPP1 PNPLA6 EMILIN2 RNASE1 TMEM127 PDXK ATP6V1B2 AP1B1 OGFR ATXN7L3 OSCAR FTH1 PILRA TFE3 ICAM1 BCL3 HEXB LASP1 CYBB APH1A TOM1
ARHGAP31 MAFG IFI30 RP11-295K3.1 SDF4 METRNL VAC14 PLEKHM2 GAK PKD2L1 MAPKAPK2 TMEM63B CLCN7 TOLLIP ABHD12 MAN2B1 STK40 RAB20 PRKCD SQOR SLC36A1 PPP1R9B AGAP3 DNAJC5 MYO9B
CD81 TYMP CEBPB C1QA ABR CCR5 CTSD CLPTM1 SLC16A3 FLII NUCB1 MOGS CREG1 EHBP1L1 PLXND1 GPR84 APOE TGOLN2 CYFIP1 TBC1D2 ABCD1 STAB1 IGF2R GBA1 WBP2
GAS7 MMP14 CAPNS1 SEC61A1 LGMN LHFPL2 LRP1 SQSTM1 IFNGR2 TPD52L2 CTSB PLAUR RAB35 GRAMD4 CMKLR1 SLC38A10 ARAP1 LILRB4 TNFRSF14 PLD3 PIP5K1C TSPAN4 TCIRG1 CTSL TNFRSF1B
TPCN1 RASSF4 HMOX1 CAPG CSF1R SIGLEC1 FCGRT RALGDS PPP1R12C PLXNB2 ANXA11 CHMP4B PLEKHO2 ACP5 AMDHD2 CHPF2 ARHGEF11 RAB5C INF2 ATP6V0C GAA FTL MGAT1 HS1BP3 ARL8A
USF2 CD14 PFKFB3 NAGLU APLP2 TMEM259 UNC93B1 EHD1 C1QC ENG TAOK2 ACP2 CD163 RNH1 ATRN GM2A SIRPA SPSB1 TNS3 CYP27A1 GNB2 TLN1 ARHGEF2 SPHK1 AP5Z1
